Organism: Homo sapiens
Source: miEAA, GO Annotations indirect mature

microRNAs (105):
hsa-let-7b-5p, hsa-miR-1184, hsa-miR-124-3p, hsa-miR-1262, hsa-miR-1269a, hsa-miR-1269b, hsa-miR-1303, hsa-miR-1304-3p, hsa-miR-1306-5p, hsa-miR-1343-3p, hsa-miR-138-5p, hsa-miR-143-5p, hsa-miR-148a-5p, hsa-miR-148b-3p, hsa-miR-155-5p, hsa-miR-186-5p, hsa-miR-193b-3p, hsa-miR-193b-5p, hsa-miR-197-3p, hsa-miR-23a-5p, hsa-miR-23b-5p, hsa-miR-24-3p, hsa-miR-29a-3p, hsa-miR-3064-5p, hsa-miR-30a-5p,
hsa-miR-30b-5p, hsa-miR-3130-3p, hsa-miR-34a-5p, hsa-miR-3652, hsa-miR-3663-5p, hsa-miR-3714, hsa-miR-373-3p, hsa-miR-378g, hsa-miR-3910, hsa-miR-411-5p, hsa-miR-4264, hsa-miR-4265, hsa-miR-4284, hsa-miR-4296, hsa-miR-4322, hsa-miR-4418, hsa-miR-4430, hsa-miR-4437, hsa-miR-4466, hsa-miR-4477a, hsa-miR-4505, hsa-miR-4529-3p, hsa-miR-4670-3p, hsa-miR-4674, hsa-miR-4695-3p,
hsa-miR-4701-3p, hsa-miR-4716-5p, hsa-miR-4772-3p, hsa-miR-4781-3p, hsa-miR-4793-3p, hsa-miR-4797-3p, hsa-miR-483-5p, hsa-miR-498-5p, hsa-miR-5001-3p, hsa-miR-5009-5p, hsa-miR-506-3p, hsa-miR-5089-3p, hsa-miR-509-3-5p, hsa-miR-509-3p, hsa-miR-509-5p, hsa-miR-544a, hsa-miR-5571-3p, hsa-miR-569, hsa-miR-5787, hsa-miR-6131, hsa-miR-615-3p, hsa-miR-6499-3p, hsa-miR-6504-5p, hsa-miR-660-3p, hsa-miR-6735-3p,
hsa-miR-6736-3p, hsa-miR-6736-5p, hsa-miR-6738-3p, hsa-miR-6742-3p, hsa-miR-6748-5p, hsa-miR-675-3p, hsa-miR-675-5p, hsa-miR-6759-5p, hsa-miR-6778-3p, hsa-miR-6783-3p, hsa-miR-6787-3p, hsa-miR-6791-3p, hsa-miR-6793-5p, hsa-miR-6796-5p, hsa-miR-6829-3p, hsa-miR-6832-5p, hsa-miR-6836-3p, hsa-miR-6842-3p, hsa-miR-6843-3p, hsa-miR-6848-3p, hsa-miR-6852-5p, hsa-miR-6854-5p, hsa-miR-6878-3p, hsa-miR-6890-3p, hsa-miR-7-5p,
hsa-miR-7156-3p, hsa-miR-767-5p, hsa-miR-8058, hsa-miR-935, hsa-miR-939-3p

microRNA set: positive regulation of sequestering of triglyceride (GO:0010890)
